Organism: Homo sapiens
Source: Harmonizome dataset GO Biological Process Annotations 2023
Set type: biological process
Association: gene-biological process associations from curated gene annotations
Measurement: association by literature curation

Genes (8):
- SLC25A4 (solute carrier family 25 member 4)
- SLC25A42 (solute carrier family 25 member 42)
- SLC25A23 (solute carrier family 25 member 23)
- SLC17A9 (solute carrier family 17 member 9)
- SLC25A41 (solute carrier family 25 member 41)
- SLC25A25 (solute carrier family 25 member 25)
- SLC25A24 (solute carrier family 25 member 24)
- SLC25A5 (solute carrier family 25 member 5)

Set: ADP transport
The directed movement of ADP, adenosine diphosphate, into, out of or within a cell, or between cells, by means of some agent such as a transporter or pore. (Gene Ontology, GO_0015866)
Link: http://amigo.geneontology.org/amigo/term/GO_0015866
